SKNMM cells line, genes that are not expressed but induced with MYCN
Homo sapiens, Enrichr library Enrichr Users Contributed Lists 2020

Set type: gene lists contributed by users
Resource: https://maayanlab.cloud/Enrichr

Genes (26):
- BCL11A (BCL11 transcription factor A)
- CNKSR2 (connector enhancer of kinase suppressor of Ras 2)
- CXCL1 (C-X-C motif chemokine ligand 1)
- CXCL2 (C-X-C motif chemokine ligand 2)
- CXCL3 (C-X-C motif chemokine ligand 3)
- FUT1 (fucosyltransferase 1 (H blood group))
- GAREM2 (GRB2 associated regulator of MAPK1 subtype 2)
- GLB1L2 (galactosidase beta 1 like 2)
- INHBE (inhibin subunit beta E)
- KIF21B (kinesin family member 21B)
- KLHDC7B (kelch domain containing 7B)
- LTF (lactotransferrin)
- MYCT1 (MYC target 1)
- PCOLCE2 (procollagen C-endopeptidase enhancer 2)
- PPARGC1B (PPARG coactivator 1 beta)
- RAB33A (RAB33A, member RAS oncogene family)
- RGS16 (regulator of G protein signaling 16)
- RIPPLY2 (ripply transcriptional repressor 2)
- RUMY1 (regulator of UNG2 and MKLN1 interacting yippee protein 1)
- RUMY2 (RUMY family member 2)
- RUMY3 (RUMY family member 3)
- RUMY4 (RUMY family member 4)
- SLC38A5 (solute carrier family 38 member 5)
- TMC6 (transmembrane channel like 6)
- YBX3 (Y-box binding protein 3)
- ZNF296 (zinc finger protein 296)
